Organism: Mus musculus
Source: Gene Ontology annotations
Aspect: molecular function
Evidence codes: IBA biological aspect of ancestor; ISO sequence orthology

Genes annotated directly (1):
- Gchfr: enables, IBA; ISO

GO term: GTP cyclohydrolase I regulator activity
Binds to and modulates the activity of GTP cyclohydrolase I. GTP cyclohydrolase I activity catalyzes the reaction: GTP + 2 H2O = formate + 2-amino-4-hydroxy-6-(erythro-1,2,3-trihydroxypropyl)-dihydropteridine triphosphate.
Identifier: GO:0060308
Parent terms: is a enzyme regulator activity
